Organism: Rattus norvegicus
Source: miEAA, KEGG mature

microRNAs (6):
- rno-miR-30e-5p
- rno-miR-135a-5p
- rno-miR-290
- rno-miR-195-5p
- rno-miR-223-3p
- rno-let-7a-5p

microRNA set: Serotonergic synapse
